# CDX1 (caudal type homeobox 1)

Organism: Homo sapiens
Source: ChEA3 tissue library, skin
Content: genes co-expressed with the factor in samples of this tissue

Co-expressed genes (300):
RP4-562J12.1, RP1-292L20.2, SAXO1, AC037459.4, RP11-32B5.5, TOMM22P3, GRAMD4P8, YY1P2, MRPS5P4, EIF4A1P3, PAICSP3, RP11-482L11.1, CYP3A7, CTD-2593A12.3, MTND4P15, DPPA2P1, XXBAC-B444P24.10, RP11-552J9.12, AC097721.1, RP11-331H2.4, MED14P1, ARF4P4, AC007279.2, CCDC196, RP4-809F4.1,
RP11-272L13.4, AC002984.2, RP11-120I21.3, RP11-12D5.3, FBXL9P, RP11-147I11.1, RP4-593M8.1, RXFP4, NDUFAF4P3, RP11-125A15.3, MYL7, AC006195.2, NDUFB11P1, RAD1P1, FGF7, FTCDNL1, ATF4P3, AHCYP3, RP1-263J7.2, LDHAL6B, LAPTM4BP2, WFDC13, RP11-46H11.2, AC072052.7, BRD9P2,
RP1-232L22__B.1, CTD-2014N11.2, HMGN2P20, RP11-96J19.1, TSEN15P2, RP11-505K9.4, RP11-325O24.1, CDC27P2, RP11-479A21.1, ZNF404, ATP5F1AP1, SUMO1P3, RP11-382J24.2, DNAJC28, RPL31P2, RP11-146F11.2, HVCN1, NDUFB10P1, PEX12P1, ZNF250, PDE5A, ERMAP, ZSWIM3, AC004069.1, RP11-106D4.3,
CTD-2611O12.6, AZIN2, CTD-2509G16.1, MAPK6P4, RP11-101E19.8, ARSL, GCNA, RP11-31K23.1, RP11-552E4.2, RPS4Y2, PSMC1P9, FTH1P4, ABCA1, RPS4XP18, RP11-592N21.1, SLC25A6P4, PEX12, UBE2FP3, CH17-262O2.1, FTLP1, RPL18AP2, RP11-355O1.7, LIPT2, CTSE, UBE2CP1,
RP11-810O3.2, BDH2P1, RP11-192C21.3, RSL24D1P2, RP11-316E14.2, RP11-77K12.5, RPL7P43, RP11-552J9.9, PRELID3BP10, CAMKK2, AC009263.2, CTC-507E2.2, C22orf15, BRD7P4, CASP5, BTF3P8, HSPE1P25, LBX2, SNX19P2, HMGN1P37, EI24P4, RP11-94P14.1, ZNF10, GPATCH1, RPS5P7,
RPEP3, RPL26P9, RPL7P31, RP11-727A23.1, RP11-313M3.1, UBE2NL, RP11-165N19.2, CTC-308K20.3, KCNA3, ZNF575, SUSD1, PSMA2P2, SLC9A5, AC112198.1, PPIAL4F, HNRNPA1P55, LYPLA2P2, NSMCE2, RP11-93I21.2, HMGB1P26, RP4-597J3.1, RPLP1P6, RP11-59K5.1, RPL35P1, REM2,
OR2A7, RP11-1378G18.1, HTR3E, RP4-734P14.4, AC018735.1, LAMTOR5P1, RP11-317N8.4, AC254944.1, RP11-248J23.5, TOMM20P2, RP11-494K3.2, AC008171.1, AL022397.1, EBF4, CTD-2301A4.1, RPSAP4, PDLIM1P1, SAP18P2, RP11-364P2.2, ASCC1, TIMCCP1, PCDHGA7, CTC-444N24.9, HSFY3P, RP11-713H12.1,
AC090453.1, PDCD7, RP11-163G10.2, RP11-226L15.1, RP11-612J15.3, RPL14P5, RPL5P6, PTGER2, RPL7AP33, HSPE1P5, RP11-125H8.1, MRPS21P3, AC009474.1, CAMKK1, RPSAP45, ZNF438, ZRSR2P1, CAP2P1, AP4M1, CTD-2342I9.1, PRM3, HNRNPA1P28, AC243687.1, RP11-132J14.3, RP11-280O24.3,
RP11-438L7.3, NPM1P6, FBXL7, BTF3P12, HNRNPA1P47, CTC-507E12.1, SNRPGP10, RP13-128O4.3, EI24P2, GAPDHP24, PTGES3P4, GOLGA5, TMEM67, AP000436.4, AKR1C3, CLBA1, EIF1P4, RP11-555H23.1, GYPB, SOCS5P5, RP11-713C19.2, PCDHB3, SPATA46, OBSCN-AS1, TSHZ1,
RP11-575C1.1, RNF170, AQP11, HNRNPDLP2, RP11-63P12.2, TUBBP10, AC114755.7, RP3-405J10.2, RPL36AP53, RPL7P39, FGF7P1, RP11-232L2.1, NAPSA, RP11-25J3.2, RP11-344N17.9, SDCBPP3, CHCHD2P7, RP11-481A20.10, FAM8A6P, RPL3P9, RP1-177A13.1, MEIS3, CH25H, AC066615.1, RP11-27I1.6,
PPIAP13, RP13-585F24.1, GCHFR, RP11-160C18.2, SLC45A1, PGAM1P12, RP11-11C20.1, RPS23P2, SDSL, RP11-1018J11.1, HNRNPA1P21, RP11-407P18.1, RPL3P7, ZNF555, BX842568.2, RP11-570G20.1, PSAT1P4, RP11-174O3.1, RPL3P12, PHB1P7, TP53BP1, BATF2, UQCRC2P1, CTB-49A3.1, AC093716.1,
RP11-64K7.1, FDPSP6, RP11-1149M3.2, ALG1L8P, GSTM4, EPOR, ZNF534, PPIAP16, RP1-272E8.1, RP11-576N17.4, SINHCAFP2, AC013429.4, PGK2, PTGFR, RP11-100E13.3, PLA2G10, RARB, RP11-254A17.1, SUMO2P3, AC004987.9, TUBBP8, CLK2P1, MRPL10, RUNX1T1, JAM2
